# GO0009898 internal side of plasma membrane

Organism: Rattus norvegicus
Source: miEAA, miRWalk GO mature

microRNAs (4):
rno-let-7d-5p rno-miR-132-3p rno-miR-21-5p rno-miR-494-3p
